Organism: Homo sapiens
Source: miEAA, GO Annotations indirect mature

microRNAs (44):
- hsa-let-7b-5p
- hsa-miR-1-3p
- hsa-miR-147a
- hsa-miR-155-5p
- hsa-miR-16-5p
- hsa-miR-186-3p
- hsa-miR-19a-5p
- hsa-miR-19b-1-5p
- hsa-miR-19b-2-5p
- hsa-miR-2052
- hsa-miR-21-5p
- hsa-miR-2113
- hsa-miR-221-5p
- hsa-miR-223-5p
- hsa-miR-297
- hsa-miR-298
- hsa-miR-31-5p
- hsa-miR-3973
- hsa-miR-4257
- hsa-miR-4446-5p
- hsa-miR-4455
- hsa-miR-5000-5p
- hsa-miR-5008-5p
- hsa-miR-5010-3p
- hsa-miR-511-3p
- hsa-miR-520g-3p
- hsa-miR-520h
- hsa-miR-561-3p
- hsa-miR-567
- hsa-miR-5699-5p
- hsa-miR-574-5p
- hsa-miR-615-3p
- hsa-miR-6499-3p
- hsa-miR-6769a-3p
- hsa-miR-6818-5p
- hsa-miR-6847-5p
- hsa-miR-6867-5p
- hsa-miR-6868-5p
- hsa-miR-759
- hsa-miR-8068
- hsa-miR-8073
- hsa-miR-874-5p
- hsa-miR-9-3p
- hsa-miR-92a-3p

microRNA set: regulation of skeletal muscle contraction (GO:0014819)
